# alpha-1,4-mannosyltransferase activity

Organism: Saccharomyces cerevisiae S288C
Source: Gene Ontology annotations
Aspect: molecular function
Evidence codes: IEA electronic annotation

Catalysis of the transfer of a mannose residue to an oligosaccharide, forming an alpha-(1->4) linkage.

Genes annotated directly (1):
- GPI14 (glycosylphosphatidylinositol-alpha 1,4 mannosyltransferase I): enables, IEA

Identifier: GO:0051751
Parent terms: is a mannosyltransferase activity
Child terms with annotated genes: dol-P-Man:GlcN-acyl-PI alpha-1,4-mannosyltransferase activity (1)
